Organism: Homo sapiens
Source: GenCC gene-disease validity submissions

Genes (1):
- SGCE (sarcoglycan epsilon): definitive (autosomal dominant, Ambry Genetics); strong (autosomal dominant, Genomics England PanelApp); definitive (autosomal dominant, Illumina) PMID:11528394 PMID:15258227; strong (autosomal dominant, Labcorp Genetics (formerly Invitae)) PMID:11528394 PMID:15728306; 1 more

Disease: myoclonic dystonia 11
Identifier: MONDO:0008044
